Organism: Homo sapiens
Source: Enrichr library Rummagene transcription factors
Set type: gene sets mined from supplementary tables of open-access papers
Resource: https://rummagene.com/

Genes (420):
A1CF, AADAT, AASDHPPT, ABAT, ABCB6, ABHD14B, ABRACL, ACAA1, ACAD11, ACADSB, ACADVL, ACAT1, ACO1, ACOT1, ACOT13, ACOT2, ACSF2, ACSL1, ACSL6, ACY1, ADAM9, ADH1A, ADH1B, ADH1C, ADHFE1,
ADK, ADSL, AFMID, AGXT, AGXT2, AIFM1, AK2, AK3, AKR1A1, AKR7A2, AKR7A3, AKR7L, ALDH1A1, ALDH1A2, ALDH2, ALDH4A1, ALDH5A1, ALDH6A1, ALDOA, ALKBH7, AMDHD1, ANAPC1, ANXA3, AOX1, APOA4,
APP, ARF6, ARG1, ASGR1, ASGR2, ASL, ASPDH, ATAD1, AUH, BAAT, BCKDK, BCLAF1, BDH1, BPHL, BUB3, C1QC, CBR1, CBR3, CBR4, CCT2, CD109, CD302, CENPF, CERS2, CHMP4B,
CHMP4BP1, CISD2, CIT, CLPP, CNTNAP3, CNTNAP3B, CNTNAP3C, COA6, COBLL1, COMTD1, COPG1, COX4I1, COX5B, COX6B1, COX7A2L, COX7B, CPA3, CPS1, CPSF6, CRLF3, CRYL1, CRYZ, CTNND1, CTR9, CTSD,
CUL5, CYB5A, CYB5R1, CYP27A1, CYP2C18, CYP2C19, CYP2C9, CYP2D6, CYP2D7, CYP2E1, CYP4A11, CYP4A22, CYP4F3, CYRIB, DAD1, DCAF8, DDAH1, DDT, DDTL, DDX47, DECR1, DHCR7, DHRS4, DHRS4L1, DHRS4L2,
DHTKD1, DHX36, DLD, DLST, EBP, ECH1, ECHDC2, ECHS1, ECI2, EFHD2, EHHADH, ENTPD5, EPHX1, ERCC6, ETFA, ETFB, ETFDH, FABP1, FAH, FAHD2A, FAHD2B, FBP1, FBXO45, FDX1, FDXR,
FH, FLAD1, FMO5, FTCD, G6PD, GAMT, GATD3, GCA, GCDH, GLIPR2, GLUD1, GLUD2, GNMT, GOT1, GOT2, GPC1, GPD1, GPD2, GPT, GRHPR, GSN, GSTA1, GSTA2, GSTA3, GSTA5,
GSTK1, GSTO1, GTF3C5, GTPBP4, HACD2, HADH, HADHA, HAO1, HCK, HDDC2, HDHD3, HERC1, HGD, HIBADH, HIBCH, HMCN2, HMGCL, HMGCS1, HMGCS2, HMGN3, HNRNPDL, HNRNPH3, HSD17B4, HSD17B8, HSDL2,
IBA57, IDH1, IDH2, IL18, IQGAP2, ISOC1, ISOC2, ITM2B, IVD, KATNA1, KDM1B, KHK, KIF1A, KLC2, KMO, KNTC1, KPNA2, LACTB, LACTB2, LDHB, LDHD, LHPP, LMAN2, LONP1, LRRC41,
LSS, MAP2K4, MAT1A, MAT2A, MCCC2, MCEE, MDH2, MECR, MMAA, MMP9, MMUT, MOCS2, MPDU1, MRTO4, MTARC2, MTCH2, MTERF1, MTHFS, MYDGF, NAA50, NADK2, NAP1L1, NAP1L4, NAT8, NAT8B,
NCF1, NCF1B, NCF1C, NCF4, NCOR1, NDUFB8, NFX1, NIPSNAP1, NIT1, NIT2, NNT, NRBP1, NRIP2, NRM, NUCB1, NUCKS1, NUP35, NUP62, OPLAH, OPTN, OTC, OXA1L, PACS2, PAPSS2, PBLD,
PCBD2, PCCA, PCCB, PCK2, PCTP, PEBP1, PECR, PGM1, PGRMC1, PGRMC2, PHYH, PHYHD1, PKM, PLA2G12B, PNISR, PNKD, PNPO, PPA2, PPCS, PPM1A, PPM1G, PPP6R2, PRDX3, PRMT5, PRXL2A,
PTRH2, PXMP2, QDPR, RANGAP1, RBBP9, RBM12, RCC2, RDH16, REEP5, REEP6, RGN, RIDA, RMDN3, RPL4, RPL8, RPS26, RPS26P11, RUVBL2, SART3, SAT2, SCCPDH, SCP2, SDHA, SDHB, SEC14L2,
SEC23A, SEC24A, SEC24D, SEC31A, SELENOO, SF1, SF3B5, SFXN1, SHMT1, SHMT2, SLC22A7, SLC25A1, SLC25A11, SLC25A13, SLC25A20, SLC25A24, SLC25A4, SLC27A2, SLCO1B1, SLCO1B3, SLCO1B7, SMARCA5, SMS, SNRPB2, SOD1,
SORBS2, SORD, SP140, SP140L, SPR, SPRYD4, SQOR, SRI, SRSF7, SSU72, SSX2IP, STARD5, STBD1, STIP1, STMN2, SUCLG1, SUCLG2, SUFU, SULT2A1, SUOX, SWAP70, SYMPK, SYNCRIP, SZT2, TACC2,
TACC3, TBC1D1, TBCB, TBL1XR1, TDO2, TECR, THEM6, TIMM8B, TM7SF2, TMCO1, TMED10, TMX3, TRA2B, TST, TTC36, UBA52, UBE3C, UBL4A, UGP2, UGT1A1, UGT1A10, UGT1A7, UGT1A8, UGT1A9, UGT2B10,
UGT2B11, UGT2B15, UGT2B17, UGT2B28, UGT2B4, UGT2B7, UPB1, UQCRC1, UQCRC2, UQCRFS1, UQCRFS1P1, UQCRQ, USP14, VARS1, VASP, VSIR, VTA1, XPNPEP3, XPO4, XPO7

Gene list: PMC9068765-41467 2022 29960 MOESM14 ESM.xlsx-TP53-Annotation TP53
Study: PMC9068765
